Organism: Homo sapiens
Source: Harmonizome dataset HMDB Metabolites of Enzymes
Set type: metabolite
Association: protein-metabolite associations by manual literature curation
Measurement: association by literature curation

Genes (108):
GAL3ST1, PLPP1, SGMS1, KSR1, ARHGAP29, CDIPT, DGKA, DGKQ, GMIP, ROCK2, PGS1, PLCB4, PRKCQ, MOGAT3, DEF8, LIPC, PRKD1, PLCE1, PLCD1, PLCH2, PNPLA2, PLCG1, PLEKHM1, DGKG, BRAF,
CDS2, VAV3, PRKCA, MOGAT2, DGAT2L6, LPL, PLCB2, PRKCI, TRPC6, AWAT2, PRKCZ, DGKI, DAGLB, PNPLA4, ARHGAP45, RAPGEF2, CIT, CDC42BPB, AKAP13, DAGLA, ARHGEF2, DGAT2, DGAT1, PLCD4, PLCZ1,
CDS1, STAC3, RASSF1, PLCG2, UNC13B, ARHGEF28, PRKCH, DGKB, DGKH, PCYT1A, PRKCE, PLCB1, PNLIPRP1, PRKCG, PRKCB, CHPT1, LIPG, PLPP3, SGMS2, PNLIP, SLC27A1, UNC13C, MYO9B, RASGRP2, PLCD3,
RAF1, TRPC7, CDC42BPA, DGKK, TNS2, PLCH1, PLEKHM3, UNC13A, PNPLA3, AWAT1, DGKE, PRKD2, DGKD, PNLIPRP2, AGK, PLCB3, PLPP2, LIPF, KSR2, VAV2, CEL, PRKD3, MOGAT1, TRPC3, PRKCD,
CDC42BPG, RASGRP1, RASGRP4, ROCK1, ARAF, PITPNM1, LIPE, PNLIPRP3

Gene set: DG(20:0/0:0/14:1n5)
Link: http://www.hmdb.ca/metabolites/HMDB56065
